molecular function activator activity
Drosophila melanogaster, Gene Ontology annotations

A molecular function regulator that activates or increases the activity of its target via non-covalent binding that does not result in covalent modification to the target.

Identifier: GO:0140677
Parent terms: is a molecular function regulator activity
Child terms with annotated genes: ATPase activator activity (23); enzyme activator activity (191); signaling receptor activator activity (124); cytoskeletal motor activator activity (1); transporter activator activity (6)
Aspect: molecular function
Further genes annotated only to more specific terms: 339
Evidence codes: EXP inferred from experiment; IBA biological aspect of ancestor

Genes annotated directly (2):
- Trl (Trithorax-like): enables, EXP PMID:9878427
- Incenp (Inner centromere protein): enables, IBA
